Organism: Homo sapiens
Source: Enrichr library Orphanet Augmented 2021
Set type: genes associated with a disease
Resource: http://www.orphadata.org/

Genes (102):
MCM2, FANCG, TIMELESS, CCNB2, CCNA2, TPX2, PTBP1, AURKB, TK1, MRGBP, SMG8, KIF20A, RFC3, NCAPH, BUB1, CDT1, ZWINT, FANCI, CCT5, MC1R, ARHGAP11A, HASPIN, RCC2, LRRC59, SLC1A5,
PLK4, QSOX2, CDK2, DCLRE1B, LMNB2, CDCA8, LMNB1, RECQL4, CDC20, KLHL17, ALYREF, C4orf46, FEN1, EIF3B, E2F7, BIRC5, RRM2, NANP, MELK, ORC1, XPO5, NEMP1, C19orf48P, TRIB3, ZBTB9,
RACGAP1, CENPO, CKS2, TRAIP, SAPCD2, NUF2, TRIP13, RFWD3, RCC1, MTFR2, PBK, CDK1, KIF2C, ESPL1, KPNA2, CCNE1, MYBL2, NONO, CENPH, TOP2A, NRAS, EME1, CEP55, NUP188, AEN,
RMI2, ASF1B, EIF4A1, TEDC2, CDC45, POLD1, NCAPG, ZWILCH, CENPN, CCNB1, TROAP, KIFC1, ACLY, HROB, BYSL, IPO4, CDCA4, MCM7, PLK1, SRSF2, TTK, TSSK5P, PRC1, CDCA5, EZH2,
CENPA, SRSF1

Set: Large congenital melanocytic nevus ORPHA:626
